GO term: cytoplasmic translational termination
Species: Sus scrofa
Database: Gene Ontology annotations
Description: The process resulting in the release of a polypeptide chain from the ribosome in the cytoplasm, usually in response to a termination codon.
Identifier: GO:0002184
Parent terms: is a translational termination; part of cytoplasmic translation
Aspect: biological process
Evidence codes: IBA biological aspect of ancestor

Genes annotated directly (1):
- ETF1 (eukaryotic translation termination factor 1): involved in, IBA
